Organism: Homo sapiens
Source: ChEA3 tissue library, circulatory
Content: genes co-expressed with the factor in samples of this tissue

Co-expressed genes (300):
ZNF777, ZNF628, RNF126, DOHH, CCDC137, MAP7D1, ZNF598, NOC4L, NSMF, SIRT6, UBE2J2, MRPL4, SLC25A22, ZNF408, PPP6R1, ATP6V0C, SLX9, ARHGAP39, SGTA, RBM42, C19orf47, PEX14, GSK3A, EHD1, KPTN,
ASCC2, MCAT, SCAF1, MRPL12, TMEM222, GNB2, VPS4A, KTI12, TBC1D25, POLR2E, FAM110A, R3HDM4, GFER, SART1, SLC52A2, TPRN, ZNF787, DECR2, SLC66A1, ZNF837, CCDC124, SRM, BSG, MRPL38, ASB6,
UBALD1, C6orf136, SNX8, CIZ1, LRFN4, KCTD13, ZC3H3, RHOT2, HM13, ZDHHC18, PUSL1, GET4, BYSL, TICAM1, TRMT61A, TMUB1, ZYX, PRICKLE3, OGFR, CLUH, ATP5F1D, VPS37C, CLASRP, PRCC, LMF2,
TAF6, MRPS2, SLC4A2, DNTTIP1, RELA, FAM86C1P, SF3B4, SUPT5H, SCAMP3, NDOR1, U2AF2, EMC6, OTUD5, ABHD16B, BORCS8-MEF2B, ZNF865, AKT1S1, SLC25A39, FAM174C, RPUSD1, GRINA, PRR7, ZFPM1, YDJC, RHBDD2,
TFE3, PFN1, KCTD5, KLC2, KLHL17, STRN4, TMEM86B, FBXO17, ATXN7L2, STUB1, PELP1, EMD, SNAPC4, VARS1, DHX34, XAB2, ZMYND19, MLST8, RCE1, ARHGDIA, ECE2, UCK1, SCAMP4, IRAK1, FBXL6,
TMEM11, CFAP410, CRTC2, C1orf159, ESS2, CCDC9, HGS, GAS2L1, LRWD1, HGH1, CLPTM1, CCDC86, SOX15, WDR45B, TMCO4, THAP4, CNOT3, ADRM1, CCDC22, NUDC, C1QTNF12, ZC3H18, MLF2, DDRGK1, TRIP10,
GPR137, PORCN, CSNK1D, ATAD3A, CHERP, ZNF653, NAA80, ADAT3, ARMC7, PSMF1, PAK4, CPTP, NCLN, ZNHIT2, SPOUT1, POLRMT, PLEKHM2, MRPL28, EOLA2, RNPS1, FAAP20, PPAN, PPP1R16A, TRAF4, CDK11B,
ZNF580, CNIH2, FIZ1, ATG4B, SNORC, MDH2, CUEDC1, SLC38A12, PSMD3, RBCK1, EMC9, EPN1, TMEM201, REXO4, CLPP, RPS6KA4, TELO2, TAB1, ENTR1, REEP4, PRR22, SMYD5, HSF1, CENPT, ZNF768,
FDX2, VAV2, BCL2L1, RITA1, ZNF319, SDHAF1, RBM38, DUS1L, RAVER1, SMPD4, ZNF316, NOB1, MAPK7, PRKRIP1, KATNB1, CEP170B, NAPA, MYBBP1A, FPGS, COASY, RAB5C, AP5Z1, NSFL1C, REXO1, LRRC14,
SF3B2, BOP1, ZNF335, SLC39A3, SMARCB1, DPH2, FRS3, SIRT7, SPINDOC, ADPRS, CFAP184, SPATA2L, CNPPD1, ARAF, RHBDD3, RNF25, TPD52L2, SSH3, MED16, GUCA1B, DDX28, RAPGEFL1, MFSD12, RTL8A, ACD,
DDX51, MEN1, INTS11, TRIP6, DOLPP1, EEFSEC, RRP9, ZSWIM9, TMEM259, DDX54, SRC, HSPBP1, COL11A2, HOXB2, POLDIP2, PPCDC, ALG3, GMEB2, ISOC2, ADISSP, COTL1, GPS1, INO80E, TRABD, DCAF15,
DNAJC30, ZFPL1, PES1, BBLN, AXIN1, PPP1R12C, RAB1B, SDF2L1, GTF2F1, PMVK, SDF4, DNAJC11, NELFB, SRRT, RABGGTA, ZNF696, ZNF296, SNAPC2, PHC2, WIZ, MOSPD3, AOC2, SCYL1, SH3GL1, AURKAIP1

Transcription factor: KLF16 (KLF transcription factor 16)
